GO term: chromosome, telomeric region
Species: Schizosaccharomyces pombe
Database: Gene Ontology annotations
Description: The end of a linear chromosome, required for the integrity and maintenance of the end. A chromosome telomere usually includes a region of telomerase-encoded repeats the length of which rarely exceeds 20 bp each and that permits the formation of a telomeric loop (T-loop). The telomeric repeat region is usually preceded by a sub-telomeric region that is gene-poor but rich in repetitive elements. Some telomeres only consist of the latter part (for eg. D. melanogaster telomeres).
Identifier: GO:0000781
Parent terms: is a chromosomal region
Child terms with annotated genes: chromosome, subtelomeric region (41); chromosome, telomeric repeat region (38)
Aspect: cellular component
Evidence codes: EXP inferred from experiment; IBA biological aspect of ancestor; IDA direct assay; IEA electronic annotation; NAS non-traceable author statement

Genes annotated directly (11):
- ark1 (aurora kinase): is active in, IDA (existence overlaps mitotic metaphase) PMID:25778919
- ccq1 (shelterin complex HEAT repeat subunit Ccq1): is active in, IDA PMID:17289569 | located in, IEA
- nse1 (Smc5-6 complex ubiquitin-protein ligase E3 subunit Nse1): located in, NAS PMID:16478984
- nse2 (Smc5-6 complex non-SMC SUMO ligase subunit Nse2): located in, NAS PMID:16478984
- nse3 (Smc5-6 complex non-SMC MAGE family subunit Nse3): located in, NAS PMID:16478984
- nse4 (non-structural maintenance of chromosome element 4): located in, NAS PMID:16478984
- smc5 (Smc5-6 complex SMC P-loop ATPase subunit Smc5): located in, NAS PMID:16478984
- smc6 (Smc5-6 complex SMC P-loop ATPase subunit Smc6): located in, NAS PMID:16478984
- ssb2 (single-stranded DNA-binding protein Ssb2): is active in, IBA
- stn1 (telomere cap complex subunit Stn1): located in, IDA PMID:29774234; IEA
- ten1 (telomere cap complex subunit Ten1): located in, IDA PMID:29774234; IEA

Genes annotated directly: located in, IEA (47):
- pof8 (LARP7 family RNA-binding protein Pof8/Lar7)
- ash2 (Set1C complex and Lid2 complex subunit Ash2-trithorax family)
- clr1 (SHREC complex intermodule linker subunit Clr1)
- set1 (histone H3-K4 methyltransferase Set1)
- pot1 (shelterin complex subunit Pot1)
- dna2 (DNA replication endonuclease-helicase Dna2)
- rbx1 (SCF ubiquitin ligase complex subunit Rbx1)
- hat1 (histone acetyltransferase Hat1)
- bqt1 (bouquet formation protein Bqt1)
- est1 (telomerase regulator Est1)
- def1 (RNAPII degradation factor Def1)
- clr2 (SHREC complex subunit Clr2)
- pku70 (Ku domain protein Pku70)
- taz1 (telomere length regulator)
- swd2 (Set1C complex subunit Swd2.1)
- rdp1 (RNA-directed RNA polymerase (RDRC) Rdp1)
- rif1 (telomere length regulator Rif1)
- tcg1 (single-stranded telomeric-binding protein Tgc1)
- mre11 (Mre11 nuclease)
- SPOM_SPAC4H3.06 (uncharacterized protein)
- shg1 (Set1C complex subunit Shg1)
- tpz1 (telomere-protecting protein)
- rad25 (14-3-3 protein Rad25)
- sir2 (histone deacetylase, Sirtuin family, NAD-dependent Sir2)
- stc1 (CLRC complex-Argonaute linker protein Stc1)
- sdc1 (Set1C complex and Lid2 complex subunit, Dpy-30 domain Sdc1)
- swd3 (Set1C complex WD repeat protein Swd3)
- cgi121 (EKC/KEOPS complex subunit Cgi121)
- rap1 (telomere-binding protein Rap1)
- tel1 (ATM checkpoint kinase)
- nbs1 (Mre11 complex BRCT domain subunit Nbs1)
- trt1 (telomerase reverse transcriptase Trt1)
- bqt2 (bouquet formation protein Bqt2)
- clr3 (class 2 histone deacetylase Clr3)
- sua5 (SUA5/yciO/yrdC family protein Sua5)
- swd1 (Set1C complex subunit Swd1)
- ago1 (argonaute)
- mit1 (SHREC complex ATP-dependent chromatin remodeller Mit1)
- elg1 (DNA replication factor C complex subunit Elg1)
- pob3 (histone H2A-H2B chaperone, FACT complex subunit Pob3)
- pku80 (Ku domain protein Pku80)
- gon7 (EKC/KEOPS complex subunit Gon7)
- pcc1 (transcriptional regulator Pcc1)
- spf1 (Set1C PHD finger subunit Spf1)
- bud32 (serine/threonine protein kinase)
- ssb1 (DNA replication factor A subunit Ssb1)
- poz1 (protein Poz1)

Shown not to apply (1):
- slx8 (SUMO-targeted ubiquitin-protein ligase E3 Slx8): is active in, EXP PMID:39786922

Complexes and other annotated entities (3):
- COMPASS complex: located in, IEA
- CST complex: located in, IDA PMID:29774234
- SMC5-SMC6 SUMO ligase complex: located in, NAS PMID:16478984

Further genes annotated to more specific terms (50):
- brc1 (BRCT domain protein Brc1)
- cdc13 (G2/M B-type cyclin Cdc13)
- cdc2 (cyclin-dependent protein kinase Cdk1/Cdc2)
- cdc20 (DNA polymerase epsilon catalytic subunit Cdc20)
- cdc6 (DNA-directed DNA polymerase delta Cdc6)
- chp1 (heterochromatin (HP1) family chromodomain protein Chp1)
- chp2 (heterochromatin (HP1) family chromodomain protein Chp2)
- clr4 (histone lysine H3-K9 methyltransferase (Suv39) Clr4)
- cul4 (CLRC complex subunit, cullin 4)
- epe1 (Jmjc domain-containing protein Epe1)
- grc3 (polynucleotide kinase Grc3)
- hht1 (histone H3 h3.1)
- hht2 (histone H3 h3.2)
- hht3 (histone H3 h3.3)
- hrk1 (haspin-like kinase Hrk1)
- hst2 (histone deacetylase, Sirtuin family, NAD-dependent Hst2)
- hst4 (histone deacetylase, Sirtuin family, NAD-dependent Hst4)
- hta1 (histone H2A alpha)
- hta2 (histone H2A beta)
- hus1 (checkpoint clamp complex protein Hus1)
- lem2 (LEM domain nuclear inner membrane protein Heh1/Lem2)
- lsd1 (histone demethylase SWIRM1)
- lsd2 (histone demethylase SWIRM2)
- lsm3 (U6 snRNP-associated protein Lsm3)
- man1 (LEM domain-containing protein Man1)
- mcm2 (MCM DNA helicase complex subunit Mcm2)
- nts1 (protein Nts1)
- pds5 (sister chromatid cohesion factor Pds5)
- pfh1 (DNA repair and recombination protein)
- phf1 (PHD finger domain-containing protein Phf1)
- phf2 (Lsd1/2 complex PHD finger domain-containing protein Phf2)
- pol1 (DNA-directed DNA polymerase alpha catalytic subunit POL1)
- psc3 (mitotic cohesin complex non-SMC subunit Psc3)
- rad1 (checkpoint clamp complex protein Rad1)
- rad17 (RFC-like checkpoint protein Rad17)
- rad21 (mitotic cohesin complex non-SMC subunit Rad21)
- rad26 (ATR checkpoint kinase regulatory subunit Rad26)
- rad3 (ATR checkpoint kinase Rad3)
- rad9 (checkpoint clamp complex protein Rad9)
- raf1 (CLRC ubiquitin ligase complex WD repeat subunit Raf1/Dos1)
- raf2 (CLRC ubiquitin ligase complex subunit Raf2)
- rik1 (CLRC ubiquitin ligase complex WD repeat protein Rik1)
- sgo2 (shugoshin Sgo2)
- ssb3 (DNA replication factor A subunit Ssb3)
- swi1 (replication fork protection complex subunit Swi1)
- swi6 (heterochromatin (HP1) family chromodomain protein Swi6)
- tas3 (RITS complex subunit 3)
- tbf1 (DNA-binding factor Trf1)
- tlh1 (RecQ type DNA helicase)
- tlh2 (RecQ type DNA helicase Tlh1)
